# mesenchymal to epithelial transition involved in metanephric renal vesicle formation

Organism: Rattus norvegicus
Source: Gene Ontology annotations
Aspect: biological process
Evidence codes: ISO sequence orthology; ISS sequence or structural similarity

A transition where a mesenchymal cell establishes apical/basolateral polarity,forms intercellular adhesive junctions, synthesizes basement membrane components and becomes an epithelial cell that will contribute to the shaping of the metanephric renal vesicle.

Genes annotated directly (1):
- Smo (smoothened, frizzled class receptor): involved in, ISS; ISO

Identifier: GO:0072285
Parent terms: is a mesenchymal to epithelial transition involved in metanephros morphogenesis; part of metanephric renal vesicle formation
